Organism: Homo sapiens
Source: Harmonizome dataset DisGeNET Gene-Phenotype Associations
Set type: phenotype
Association: gene-phenotype associations curated from genetic association studies
Measurement: genetic association by data aggregation from genome-wide association and other genetic association studies

Genes (14):
- CRMP1 (collapsin response mediator protein 1)
- PDZD9 (PDZ domain containing 9)
- PPL (periplakin)
- CHRNA3 (cholinergic receptor nicotinic alpha 3 subunit)
- PLG (plasminogen)
- TBC1D5 (TBC1 domain family member 5)
- CLEC4A (C-type lectin domain family 4 member A)
- TINAG (tubulointerstitial nephritis antigen)
- TEKT5 (tektin 5)
- TTC28 (tetratricopeptide repeat domain 28)
- NUBPL (NUBP iron-sulfur cluster assembly factor, mitochondrial)
- BNC2 (basonuclin zinc finger protein 2)
- LILRA4 (leukocyte immunoglobulin like receptor A4)
- BZW2 (basic leucine zipper and W2 domains 2)

Gene list: Velopharyngeal Dysfunction
Link: https://www.disgenet.org/browser/0/1/0/C4280669
